NUDT16
Homo sapiens, miEAA, miRTarBase mature

microRNAs (43):
hsa-miR-1228-3p, hsa-miR-1288-5p, hsa-miR-136-3p, hsa-miR-1909-5p, hsa-miR-2681-3p, hsa-miR-323b-3p, hsa-miR-329-3p, hsa-miR-362-3p, hsa-miR-3622a-3p, hsa-miR-3622b-3p, hsa-miR-3667-3p, hsa-miR-371b-3p, hsa-miR-371b-5p, hsa-miR-373-5p, hsa-miR-4287, hsa-miR-4290, hsa-miR-4299, hsa-miR-4330, hsa-miR-4456, hsa-miR-4490, hsa-miR-452-3p, hsa-miR-4685-3p, hsa-miR-4774-5p, hsa-miR-505-3p, hsa-miR-5088-3p,
hsa-miR-5100, hsa-miR-5189-3p, hsa-miR-526b-5p, hsa-miR-548q, hsa-miR-615-3p, hsa-miR-616-5p, hsa-miR-6512-3p, hsa-miR-6516-3p, hsa-miR-652-5p, hsa-miR-670-3p, hsa-miR-6720-5p, hsa-miR-6849-3p, hsa-miR-6865-3p, hsa-miR-6890-3p, hsa-miR-766-3p, hsa-miR-7978, hsa-miR-8485, hsa-miR-96-3p
